Organism: Rattus norvegicus
Source: miEAA, GO Annotations indirect mature

microRNAs (5):
rno-miR-34a-3p, rno-miR-150-5p, rno-miR-203a-3p, rno-miR-29a-3p, rno-miR-29b-3p

microRNA set: positive regulation of cell proliferation by VEGF-activated platelet derived growth factor receptor signaling pathway (GO:0038091)
